Organism: Mus musculus
Source: Enrichr library KOMP2 Mouse Phenotypes 2022
Set type: genes associated with a phenotype
Resource: https://www.mousephenotype.org/

Genes (29):
- Prg4 (proteoglycan 4 (megakaryocyte stimulating factor, articular superficial zone protein))
- Klk11 (kallikrein related-peptidase 11)
- Cyp27b1 (cytochrome P450, family 27, subfamily b, polypeptide 1)
- Tram2 (translocating chain-associating membrane protein 2)
- Trabd2b (TraB domain containing 2B)
- Klk15 (kallikrein related-peptidase 15)
- Rhobtb3 (Rho-related BTB domain containing 3)
- Col9a2 (collagen, type IX, alpha 2)
- Pepd (peptidase D)
- Mapkapk2 (MAP kinase-activated protein kinase 2)
- C1rl (complement component 1, r subcomponent-like)
- Ube2g1 (ubiquitin-conjugating enzyme E2G 1)
- Fbn2 (fibrillin 2)
- Sik3 (SIK family kinase 3)
- Cpap (centrosome assembly and centriole elongation protein)
- Klk12 (kallikrein related-peptidase 12)
- Phex (phosphate regulating endopeptidase homolog, X-linked)
- Pitx1 (paired-like homeodomain transcription factor 1)
- Kctd10 (potassium channel tetramerisation domain containing 10)
- Ube2n (ubiquitin-conjugating enzyme E2N)
- Dym (dymeclin)
- Chtop (chromatin target of PRMT1)
- Tent5a (terminal nucleotidyltransferase 5A)
- Dnase1l2 (deoxyribonuclease 1-like 2)
- Sbsn (suprabasin)
- Slc25a21 (solute carrier family 25 (mitochondrial oxodicarboxylate carrier), member 21)
- Lrrk1 (leucine-rich repeat kinase 1)
- Duoxa2 (dual oxidase maturation factor 2)
- Cnpy2 (canopy FGF signaling regulator 2)

Set: Abnormal Joint Morphology (MP:0002932)
